Cell type: Immune cell, Skin
Species: Homo sapiens
Database: CellMarker 2.0
Cell Ontology: CL:0000738
Papers: Lineage Identity and Location within the Dermis Determine the Function of Papillary and Reticular Fibroblasts in Human Skin. The Journal of investigative dermatology 2019 (PMID 30179601) | A Single-Cell Transcriptomic Atlas of Human Skin Aging. Developmental cell 2020 (PMID 33238152) | Single cell transcriptional zonation of human psoriasis skin identifies an alternative immunoregulatory axis conducted by skin resident cells. Cell death & disease 2021 (PMID 33958582) | Single cell transcriptomic landscape of diabetic foot ulcers. Nature communications 2022 (PMID 35013299)
Tissue: Skin
Condition: normal

Marker genes (5):
- ITGAM (integrin subunit alpha M): experiment (PMID 33958582)
- CD3E (CD3 epsilon subunit of T-cell receptor complex): experiment (PMID 33958582)
- PTPRC (protein tyrosine phosphatase receptor type C): reported as CD45; experiment (PMID 30179601, 33238152, 33958582, 35013299)
- IC: experiment (PMID 33238152)
- LIN: experiment (PMID 30179601)
